Organism: Homo sapiens
Source: Human Reference Atlas ASCT+B tables
Organ: eye

Protein markers (11):
keratin 19, keratin K3/K12, vimentin, keratin K5/K14, β-catenin, Metallothionein, Integrin α3, Integrin α2, CKAP4, Connexin 43, E-cadherin

Cell type: limbal stem cells, eye
Located in: basal epithelium
